Malignant lymphoma, lymphocytic, intermediate differentiation, diffuse
Homo sapiens, Enrichr library DisGeNET

Set type: genes associated with a disease
Resource: https://www.disgenet.org

Genes (348):
MKI67 CD40 IL12B TMED7-TICAM2 NTRK1 FMOD MSH2 KIT CCNE1 PPP2R1B NOTCH2 SUZ12 TGFB2 HPGDS MDM2 IRF4 FLT1 ABCA6 NR2C2 MCL1 PSMG1 NOTCH1 CD19 JAK3 CDKN1A
RGS13 CTNNB1 ACSBG1 PRELP SLC29A1 FBXO25 FCER2 DAXX TP53 BCL2 FOXO1 MOB3A TLR4 E2F1 BIRC3 DVL2 CDKN1B MAGT1 CHEK2 CCL3 CD44 MIR16-1 PIM1 AICDA TNFSF9
CXCL12 NXT1 LTA BAX CD22 PDE3B COL11A2 KLF6 TGM2 IGHV4-34 IFNA2 CD276 OPN1SW IGF1 HDAC6 LATS2 PRKN CD34 MS4A1 MYD88 HSPA4 CASP3 CDKN2C TUBGCP3 FASN
RGS18 AKT1 FOXO3 MNX1 RTEL1 PCNT CD200 XIAP IGHD CALM3 IGHV3-69-1 GNE MIR17 DCK CBLL2 COMMD3-BMI1 HNF4A MYCN CXCR5 BACH2 ROR1 RIPK1 LEF1 IAPP GLIS2
MALT1 NPM1 MIB1 CD5 BCL2L11 MDM4 BNIP3L CD160 DLEU2L TUBB3 HTC2 TNFSF14 C11orf65 BCL6 MAPK8 SCN10A RPS6 NFKB1 PDE7B GSK3B ATN1 CALM2 PLK1 STAT3 ATM
SLC12A9 GNA12 HOXA13 MIR615 DCTN6 CAMKK2 CDT1 FH CHEK1 CD38 LITAF TICAM2 CXCR3 TERT PMS1 APRT MIR15A PIK3CG IGLV@ MT1A GSTK1 SETMAR CCR7 GSTP1 GOPC
PAG1 CCDC50 MIR18B FBLIM1 MTAP DNMT1 MIR155 BMS1P20 WEE1 CDK2 TOP2A MRPL28 BCR NEDD8 SLC22A3 RB1 TNFRSF10B PRKCD MYC BMI1 SAMD9L MIR127 GDE1 GRN RIMS2
IL21 CDR3 SOCS3 BCL10 BLZF1 GREM1 STAT1 RAD1 CTCF FAS SLCO6A1 CD79A PARP1 PCNA MUL1 DPP4 CALM1 TAL1 SOX4 LRPPRC CD74 CIB1 CCNG1 MTOR TCL1B
GLI1 PTPRC RAD51AP1 PTEN CCND3 MRC1 CD83 CDKN2B ZAP70 GMNN EZH2 ALOX5 RAPH1 ATR PSMB9 MIR34A IFI27 IGH ZNRD2 FADD PIK3IP1 TNFSF10 IGK APOBEC3B SLC3A2
SHH MAP2 TNFRSF9 TIPARP CCL5 TPX2 ADCYAP1R1 IGHV3OR16-7 MPG CRBN LCK CCND1 SUB1 TCL1A WNT3 SLC35B2 TNFSF13B ALPI PSMD9 IL10 PAX5 MAP4K4 SKP2 MIR92B IGLL5
IL4 CCNB1 CD47 MIP CDKN3 CDK4 PRDM1 MIR17HG BMP7 HSP90AA1 TNFRSF10A HILPDA PRAME PIM2 MME CD37 CDKN2A ZEB1 HSPA5 GLI2 SERPINA5 G6PD TNF SEMG1 IGF2
MARK2 MCPH1 PRDX1 ADAM10 MUM1 CD28 CD40LG TUBGCP4 MAP3K7 XPO1 SMAD3 CXCR4 SOX9 NUCLEOLIN CDK9 IL6ST HAX1 SRY MAP3K14 BIK CCNA2 LOC102723407 CASP2 PIK3CB EIF4E
CCL19 CDC42BPA RANGAP1 RAD51 DLEU2 SOX12 SEMA6A DUSP2 SLC7A4 PIK3CA CLEC4D CRADD IL6 ABCG2 EIF4EBP1 PMAIP1 BTK PECAM1 PRMT5 UBR5 CCND2 LTB WNT10A PDZK1IP1 TMED7
IGHV3-21 AHCY MLH1 PIK3CD LBR MSX1 CDC6 KRT20 ESR2 PBK ARHGAP29 PTK2 SOX11 ARID1A AK1 CDK6 MIR15B CNR1 MCM6 IL12A RING1 SYK IGF2BP3
